Set: nob1
Species: Homo sapiens
Database: Harmonizome dataset GeneRIF Biological Term Annotations
Description: NIN1/RPN12 binding protein 1 homolog (S. cerevisiae). In yeast, over 200 protein and RNA cofactors are required for ribosome assembly, and these are generally conserved in eukaryotes. These factors orchestrate modification and cleavage of the initial 35S precursor rRNA transcript into the mature 18S, 5.8S, and 25S rRNAs, folding of the rRNA, and binding of ribosomal proteins and 5S RNA. Nob1 is involved in pre-rRNA processing. In a late cytoplasmic processing step, Nob1 cleaves a 20S rRNA intermediate at cleavage site D to produce the mature 18S rRNA (Lamanna and Karbstein, 2009 [PubMed 19706509]).[supplied by OMIM, Nov 2010] (NCBI Entrez Gene Database, 28987)
Set type: biological term
Association: gene-biological term associations from literature-supported statements describing functions of genes
Measurement: association by literature curation

Genes (3):
MIR326, MAPK14, NOB1
